GO term: apoptotic signaling pathway
Species: Homo sapiens
Database: Gene Ontology annotations
Description: The series of molecular signals which triggers the apoptotic death of a cell. The pathway starts with reception of a signal, and ends when the execution phase of apoptosis is triggered.
Identifier: GO:0097190
Synonyms: apoptotic signalling pathway; induction of apoptosis by extracellular signals
Parent terms: is a signal transduction; part of apoptotic process
Child terms with annotated genes: release of cytochrome c from mitochondria (20); granzyme-mediated apoptotic signaling pathway (7); hormone-mediated apoptotic signaling pathway (3); extrinsic apoptotic signaling pathway (77); intrinsic apoptotic signaling pathway (149); mitochondrial outer membrane permeabilization (6)
Aspect: biological process
Evidence codes: IBA biological aspect of ancestor; IDA direct assay; IEA electronic annotation; IMP mutant phenotype; ISS sequence or structural similarity; TAS traceable author statement

Genes annotated directly (48):
- ACVR1C (activin A receptor type 1C): involved in, IMP (occurs in trophoblast cell) PMID:15150278
- ADORA1 (adenosine A1 receptor): involved in, TAS PMID:7818494
- BAK1 (BCL2 antagonist/killer 1): involved in, IMP PMID:15901672
- BAX (BCL2 associated X, apoptosis regulator): involved in, IDA PMID:16424160
- BBC3 (BCL2 binding component 3): involved in, IDA PMID:11463392
- BCL10 (BCL10 immune signaling adaptor): involved in, IMP (occurs in dendritic cell) PMID:22267217
- BTK (Bruton tyrosine kinase): involved in, TAS PMID:8688094
- CARD9 (caspase recruitment domain family member 9): involved in, IMP (occurs in dendritic cell) PMID:22267217
- CASP2 (caspase 2): involved in, TAS PMID:18309324
- CASP3 (caspase 3): involved in, TAS PMID:10521396
- CASP8 (caspase 8): involved in, IMP PMID:11101870; TAS
- CASP8AP2 (caspase 8 associated protein 2): involved in, TAS PMID:10235259; IEA
- CAV1 (caveolin 1): involved in, IMP PMID:21382479
- CD38 (CD38 molecule): involved in, TAS PMID:10777496
- CDKN2A (cyclin dependent kinase inhibitor 2A): involved in, IMP PMID:12082630
- CLEC7A (C-type lectin domain containing 7A): involved in, IMP (occurs in dendritic cell) PMID:22267217
- CRADD (CARD and death domain containing adaptor protein): involved in, IMP PMID:8985253
- CYCS (cytochrome c, somatic): involved in, ISS PMID:12107093
- DAP (death associated protein): involved in, IMP PMID:7828849; IBA
- DAP3 (death associated protein 3): involved in, TAS PMID:7499268
- DAPK1 (death associated protein kinase 1): involved in, IMP PMID:7828849; IEA
- DIABLO (diablo IAP-binding mitochondrial protein): involved in, IMP PMID:10972280
- DPF2 (double PHD fingers 2): involved in, TAS PMID:7961935
- FADD (Fas associated via death domain): involved in, IDA PMID:11101870; IDA PMID:8565075
- FASLG (Fas ligand): involved in, IDA PMID:11101870; IMP PMID:18293083
- FASTK (Fas activated serine/threonine kinase): involved in, TAS PMID:7544399
- HIP1 (huntingtin interacting protein 1): involved in, IDA PMID:11007801; IEA
- MAP3K5 (mitogen-activated protein kinase kinase kinase 5): involved in, IDA PMID:20674765; TAS PMID:8974401
- MOAP1 (modulator of apoptosis 1): involved in, IDA PMID:11060313
- NODAL (nodal growth differentiation factor): involved in, IDA (occurs in trophoblast cell) PMID:15150278
- P2RX4 (purinergic receptor P2X 4): involved in, IDA PMID:17264311
- P2RX7 (purinergic receptor P2X 7): involved in, ISS
- PDCD6 (programmed cell death 6): involved in, TAS PMID:8560270
- PDE3A (phosphodiesterase 3A): involved in, IMP PMID:31420216; IMP PMID:35104454
- PPARD (peroxisome proliferator activated receptor delta): involved in, IMP PMID:11551955
- PRKCA (protein kinase C alpha): involved in, TAS PMID:10825394
- PTGIS (prostaglandin I2 synthase): involved in, IDA PMID:11551955
- PYCARD (PYD and CARD domain containing): involved in, IMP (occurs in dendritic cell) PMID:22267217
- RIPK3 (receptor interacting serine/threonine kinase 3): involved in, TAS PMID:10339433
- SGPL1 (sphingosine-1-phosphate lyase 1): involved in, IDA PMID:14570870
- SHH (sonic hedgehog signaling molecule): involved in, ISS; IEA
- SLFN12 (schlafen family member 12): involved in, IMP PMID:31420216; IMP PMID:35104454
- SMAD3 (SMAD family member 3): involved in, IMP PMID:15107418
- ST20 (suppressor of tumorigenicity 20): involved in, IDA PMID:11857354
- SYK (spleen associated tyrosine kinase): involved in, IMP (occurs in dendritic cell) PMID:22267217
- TFPT (TCF3 fusion partner): involved in, IDA PMID:17041757; IBA
- TNFRSF25 (TNF receptor superfamily member 25): involved in, TAS PMID:8994832
- TNFSF12 (TNF superfamily member 12): involved in, TAS PMID:21525013

Genes annotated directly: involved in, IBA (5):
- PAWR (pro-apoptotic WT1 regulator)
- DAXX (death domain associated protein)
- ANXA6 (annexin A6)
- TM2D1 (TM2 domain containing 1)
- DAPL1 (death associated protein like 1)

Genes annotated directly: involved in, IEA (6):
APAF1, HIP1R, CASP7, MLLT11, DIDO1, TP53

Further genes annotated to more specific terms (187):
INHBA TNFRSF10A HTRA2 BCL2L11 PDK1 TRIB3 RHOT2 PRKCD BCL2L10 DEDD NLRP1 FGFR3 BCL2L1 DDX5 POU4F1 HIC1 FNIP2 AIFM1 PDCD10 GABARAP DDX47 SMAD4 SFN ATP2A3 TIMM50
SPI1 QRICH1 BRSK2 ARL6IP5 CIB1 IL12A TMEM117 CLU TMEM109 FZD9 LGALS12 TP73 PMAIP1 BAG3 GSK3B PRNP TP63 SOD2 TNFRSF1B IFI6 IFNG NFKBIZ MSH6 CFLAR DYRK2
RNF229 TRADD BCL2 TGFB1 SIVA1 ATF2 CUL2 TNFSF10 CUL4A SCN2A TNFRSF10B CARD8 BIRC2 MYBBP1A PPP1R15A AEN CRIP1 G0S2 ERN1 FHIT CASP4 SELENOK IFI16 ANP32A PPP2R5C
HMGB2 PRKDC ZDHHC3 SIRT1 VDAC2 PPP1R13B ZNF622 SSTR3 ABL1 COA8 GGCT DDX3X IL6R BCL3 BAD FAS JAK2 ATF4 BAG6 BCL2A1 HSPE1 TRAF5 BLOC1S2 DELE1 NGFR
BID ITPR1 PDK2 SET CHAC1 IFI27 TNF STK24 CHEK2 ATP2A1 CEBPB ITGAV PRODH DAB2IP BIRC3 IER3 CD27 TREX1 SNW1 CUL3 STK11 TGFB2 CDIP1 EPHA2 CDKN1A
IKBKE CASP6 RRP8 IFI27L2 HIPK1 DNAJC10 ATM APEX1 NME1 HINT1 CUL5 RNF41 E2F1 DEDD2 NGF RTL10 ERO1A ERN2 CIDEB IFI27L1 EP300 TP53BP2 MAP2K4 DDIT4 JMY
TMEM238L BNIP3 RNF186 ERBB3 BCL2L2 GSKIP TNFRSF1A CD70 TRAF2 PML SST PDPK1 CUL1 BOK BRCA1 DDIT3 RIPK1 PTH ZNF385B POU4F2 GSK3A UBE4B PHLDA3 TOPORS USP28
CD24 STK25 NOL3 RPS27L HIPK2 ACVR1B MCL1 RHOT1 UACA CASP9 LAPTM5 CYP1B1
